Organism: Homo sapiens
Source: Harmonizome dataset CTD Gene-Chemical Interactions
Set type: chemical
Association: gene-chemical associations by manual literature curation
Measurement: association by literature curation

Genes (13):
ABCC2, ATP7A, ATP7B, CHEK1, CHEK2, ERCC1, GGH, GSTP1, MAPK1, MAPK3, PARP1, PTGS2, XRCC1

Set: Platinum
A nickel group element atom that has formula Pt. (Chemical Entities of Biological Interest Ontology, CHEBI_33364)
Link: http://ctdbase.org/detail.go?type=chem&acc=D010984
